Transcription factor: E(spl)m5-HLH (Enhancer of split m5, helix-loop-helix)
Species: Drosophila melanogaster
Database: TFLink, small-scale evidence

Targets (2):
- E(spl)m8-HLH (Enhancer of split m8, helix-loop-helix): DNase I footprinting,chromatin immunoprecipitation assay,inferred by curator [GTRD,ORegAnno,REDfly]; PMID 8078474, 26578589, 27924024, 20965965
- l(1)sc (lethal of scute): DNase I footprinting,inferred by curator [ORegAnno,REDfly]; PMID 8078474, 26578589, 20965965
